# ventral midbrain

Organism: Homo sapiens
Source: Harmonizome dataset TISSUES Text-mining Tissue Protein Expression Evidence Scores
Set type: tissue
Association: protein-tissue associations from automated text-mining of biomedical literature
Measurement: association by text-mining

Genes (162):
TH, LMX1A, NR4A2, PITX3, SHH, OTX2, GDNF, LMX1B, EN1, NKX2-2, SLC18A2, WNT1, FGF8, NTS, FOXA2, TTC12, WNT5A, HCFC2, NKX6-1, DTNA, RGS10, POU4F1, SNCB, BTBD9, NEUROG2,
LANCL1, DVL3, BDNF, GLI1, NKX2-8, PSPN, RYK, FGF2, NPAS1, DZIP1, GCHFR, LOC102724852, PLB1, FOXA1, WNT3A, LHB, NRTN, NTF3, SV2C, DRD2, HELT, GFRA1, MOBP, LMO3, PRKCE,
NTN1, ERBB4, MSX1, FOXN4, EN2, KLF7, DBX1, DTNB, NES, EMX2, RAB40AL, PRKN, SIX3, LYPLA1, ZFP42, NELL2, ASCL1, NRG3, FZD1, NRG1, TFIP11, PTCH1, ISL1, SLC9A2, SLC9A9,
FGFR2, YWHAH, MAP3K13, CNR1, FGFR1, SUFU, GRM3, GDF7, FZD8, WNT8B, CARTPT, SCN1B, SLC9A5, SLC9A6, LHX9, LRIG1, CCK, GLI2, CYTL1, ADH7, HHIP, GRM1, ANKK1, BCAT2, PHOX2A,
TGFB3, SIM2, NDUFB11, MANF, LFNG, PTCH2, SMO, EFNB3, EPHB1, RAC3, RAC1, SLC17A6, CALB1, MAP3K12, DVL2, GRIN1, SOX2, GLB1, ZIC1, KCNJ4, CHAT, GBX2, OTX1, GDF5, PGAM2,
DKK1, SATB2, OPRM1, ROBO2, RBFOX3, ARTN, SLC9A1, OTP, GDA, FGFR3, E2F3, PGAM1, POU4F2, NCAM1, BPGM, FOXP2, ADH4, SLC6A4, BOC, SLC17A8, SLC9A3, LHX2, WNT7A, CXCL6, TIAM1,
B4GALT6, IGKV1-17, KCNN3, CPEB1, ROBO1, PPIF, DVL1, SNCA, WNT10B, KCNJ12, SOX3, WNT2
